Factor: Meis1 (Meis homeobox 1)
Organism: Mus musculus
Source: ChIP-Atlas target genes
Method: ChIP-seq peaks within 1 kb of the transcription start site, averaged over public experiments; at most 1,000 genes are listed

Genes ranked by mean peak score (1000):
Pcnx3, Map3k11, Lrrfip1, Pds5b, Zfp945, Depp1, Ing3, Rab3gap1, Tmem11, Pknox1, Mbnl1, Asmt, Setd4, Dcaf11, Oasl1, Coq7, Ttc1, Lcorl, Ssbp2, Tle4, Osbpl9, Khdc4, Tbp, Klhl7, Pira2,
Pira1, Mrpl33, Aktip, Bcas3, Wnt9b, Nxpe3, Nup107, Ska2, Prr11, E4f1, Msh5, Hmox1, Ap1m1, Rbfox2, Wdr75, Cox5b, Poc5, Pirb, Pbx3, Rhob, Sumf1, Ttll11, Ss18l2, Pira6, Aph1b,
Ten1, Acox1, Cgrrf1, Slc22a4, Jarid2, Sun2, Lix1l, Tle1, Ndufs2, Meis1, Zfp622, Pira7, Pira4, Pira11, Gm14548, Slc15a3, Bahcc1, Ubb, Gstm6, Dtx4, Iftap, Caml, Zfp503, Neurl3, Dap,
Eci1, Pknox2, Strip1, Frrs1, Selenbp1, Hoxb9, Tfip11, Gm1110, Wdr7, Gask1b, Cnot3, Rnf14, Ercc6l2, Meis2, Arhgef3, LTO1, Nktr, Rab3gap2, Zfand2a, Tesmin, Sspn, Msl3l2, Kdg4, Ptgs1, Zkscan14,
Erln, Slc25a46, Inpp4a, Postn, Cnot1, Cirbp, Pilra, Riok1, Cage1, Tax1bp1, Tshz1, Ndufs5, Lnpep, Pik3c2g, Spry1, Npdc1, Zkscan6, Lta4h, Kdm4b, Map2k6, Tspyl1, Sptlc1, Rps29, Ggn, Chpf2,
Ogfod3, Hexd, Maf, Xpo7, BC051142, Mtmr6, Gse1, Eif4g2, Dhx35, Gfod1, Actn4, Zfp68, Prdm9, Ccdc174, Itch, Tspan4, Polr2l, Rab33b, Brd3os, Slx4ip, Mkks, Kidins220, Zhx1, Synrg, Tmem126b,
Glo1, Katnal1, Haus4, Zfp473, Vrk3, Fcrlb, Tnks2, Rmdn1, Ppp2r5a, 6430548M08Rik, Eif2ak3, Pilrb1, Hspa9, Brk1, Stard10, Bpifc, Depdc1b, Stk25, Foxo3, Ccng1, Sp2, Ppp6r2, Slc25a32, Dcaf13, Zzef1,
Cyb5d2, Mpp3, Zfp963, Pou2f1, Gm5165, Mafa, Tpp2, Gm6712, Narf, Tle6, Oxnad1, Dph3, Tulp4, Exoc1, Men1, Ube2q1, Slc17a5, Gpr12, Acy3, Aebp1, Usp20, BC005624, Nnt, Egf, Fanci,
Vps33a, Nudt1, Muc1, Srsf4, Pxk, Strn3, Galntl5, Fam219a, Dnai1, Poc1a, Echdc3, Myadm, Atf2, Tmem97, Arf6, Zbtb18, Tenm4, Lmbr1, Trim6, Smarca2, Grina, Tbce, Dtd1, Gm51425, Crlf3,
Osbpl8, Ap3m2, Cast, Map3k3, Efna3, Pgk1, Otx1, Mapk8ip3, Arfgef1, Ado, Zfp655, Trib2, Mrm2, Hoxa5, Nub1, Tent2, Cd69, H2-Q10, Rchy1, Zfp809, Tarm1, Gcat, Atp6v0a1, Acss2, Foxl3,
Stx4a, Micos10, Vapb, Galnt9, Triobp, Asb1, Nsun6, Pfkl, Ube2a, Foxj2, Polg, Wdr47, Ube2h, Ctla2a, Tcf24, Cd33, Eps8, Slc37a4, Ano10, Pcyt1a, Hsdl2, Ankrd11, Msgn1, Gtf2e2, Ric8b,
Pvr, Rbm25, Tmed5, Ccdc18, Ubl3, Matcap1, Msantd4, Mmp8, Crebl2, Gm527, Sh2b1, Ralb, Mindy1, Acp3, Tppp3, Tln1, Creb3, Fbxo48, Polr3f, Dzank1, H6pd, Zfp710, Itfg2, Arid5a, Lsm6,
Pigs, Nsrp1, Ulbp1, Srebf1, Gtpbp1, Akirin2, Trappc2l, Galns, Ddx19a, Snx30, Mbd6, Tbcel, Fnip2, Erlin1, Zfp119b, Zfp869, Sub1, Zfp97, Hoxa9, Zfp667, Tbc1d10b, Mylpf, Clcn4, Med20, Gm20517,
Bysl, Fmc1, Kcnh2, Ccdc134, Tes, Cacnb2, Mr1, Gm38396, Ssh2, Skida1, Dapk3, Hemk2, Tpcn1, Drc10, Zfp959, Zfp672, Galk2, Cops2, Vps52, Rps18, Dhrs11, Picalm, Hoxc5, Rcan1, Chchd5,
Elmo2, Rdh13, Slc9a1, Ext2, Tgfbrap1, AI597479, Angpt1, Lgr4, Rpl3, Zfp13, Mapk7, Kmt2c, Asl, Hoxa1, 2010003K11Rik, Atp6v0a2, Hes6, Serpina3b, Utp6, Tcf25, Dph5, Setd7, Hoxa2, Dynlt2a2, Dynlt2a3,
Usf3, Rnasel, Tnip2, Pdpn, Tbc1d10c, Ppp1ca, Myo9b, Haus8, Fam161a, Atp6v0d1, Nsd3, Mnt, Tfb1m, Baz1b, Cenpu, Sirpd, Ank3, Hycc1, Elac2, Pskh1, Abhd18, Ift46, Stxbp5, Golph3l, Dyrk1a,
Bod1l, Shisa7, Zfp938, Tcte3, Zfand2b, Sertad2, Tfpt, Prpf31, Abcg2, Zfp119a, Satb2, Asf1b, Ptprf, Herpud1, Urb2, Taf5l, Shoc2, Hip1, Bbip1, Wfdc17, Sh3kbp1, Ermard, Hjurp, A730008H23Rik, Morc3,
Rbm4b, Ankrd10, Prr3, Gnl1, Zfp281, Egr2, Eif5a, Katnal2, Oacyl, Ciao3, Rbm39, H1f2, Tbc1d10a, Slc5a6, Atraid, Ubtd1, Mms19, Spc24, Tpk1, Cutc, Cox15, Hexim2, Slc7a1, Ipp, Or4f6,
Umad1, Rpa3, Sgsm1, Id1, Pcmtd1, Junb, Smap2, Afmid, Krt80, Nit2, Anapc15, Mfsd8, Mef2a, Swsap1, Rpusd3, Ugt1a7c, Tsr3, Gnptg, Igsf8, Mapre1, Gid4, Prdm13, Gucy2g, Itih5, Otud4,
Hibadh, Wipi2, Dnajc3, Nedd9, Ncam1, Stat5a, Pik3ca, Arhgef1, Itgb2, Dnpep, Atp7b, Alg11, Snx15, Galnt15, Med27, Ermardl1, Use1, AU041133, Xpnpep3, St13, Cdc6, Klhl6, Ostf1, Nmrk1, Chchd3,
Dido1, Ccn4, Zfp157, Ubxn6, Hdgfl2, Apobr, Usp49, Yars1, S100pbp, Htt, Pgm1, Zfp329, Gm14325, Ermardl2, Zmym6, Mydgf, Gabarapl2, Prmt3, Rbm5, Cep295, Rfx3, Tmt1a, Tshz3, Stt3b, Scrn3,
Cirsr, Ddx20, Hsd17b14, Ngdn, Ogdh, Adipor1, Elk1, Sirpa, Cops4, Anxa1, Dram2, Cept1, Lpxn, Add1, Spi1, Ist1, Lactb2, Gle1, Hps5, Gtf2h1, Taok1, Pigyl, Dctn2, Kin, Atp5f1c,
Edrf1, Hivep1, Hnrnpa3, Zfp54, Kri1, Rbm27, Adnp2, Mbd4, Ift122, Kcne3, Dcaf15, Phkb, Itfg1, Ifi47, Tigar, Ascc1, Aox4, Serinc1, Ccdc69, Zscan25, Ptdss1, Mterf3, Zfp91, Plcg1, Ankzf1,
Eea1, Spag1, Acat2, Trpv3, Kremen1, Btf3l4, Uchl5, Ro60, Mtfr2, Gngt2, Abi3, Rab40c, Insig1, Rassf5, Susd5, Psmd8, Tsen34, Mboat7, Lonp2, Mynn, Med23, Mtch1, Zfp78, Oxsm, Ngly1,
Ipo13, Ppp2ca, Rpl13, Smdt1, Eif3c, Pradc1, Ints9, Hmbox1, Cct7, Serpinb6a, Ripk1, Lamtor3, Pdlim5, Sh2d3c, Spryd7, Hes1, Zfp975, Plaa, Atp5f1e, Mdm2, Rnf123, Mst1, Setx, Nup42, Hoxa10,
Shld1, Zfp27, Tfpi, Sgo1, Ptprr, Ddx39b, Zfp1, Vps29, Rad9b, Noct, Tfeb, Cacna1c, Rsbn1, Apobec2, D3Ertd751e, Vkorc1, Myh9, Cd300ld, Whamm, Gbe1, Mrpl4, Gphr, Ptpn1, Gtf2h3, Eif2b1,
Rnh1, Plekhh3, Gls, Otulinl, Rell1, Smarcal1, Foxp1, Pabpn1, AB010352, Dynll1, Ubac1, Inpp5a, Glul, Lrp10, Cln3, Cdca4, Snip1, Dnali1, Atp10d, Pex2, Tssc4, Castor2, Pcx, Phpt1, Erich5,
Nme1, Atp2a3, Baiap2, Sae1, Chst2, Sec11c, Fbxo47, Adgrg3, Psmg2, Cep76, Zfp120, Aifm2, Stim1, Atf4, Ubxn1, Cyc1, Rrp1, Fnbp1, Ccna2, Secisbp2, Dscc1, Cox7a1, Uqcr11, Inip, Kmt5a,
Gm4861, Fut7, Tuba1c, Msra, Ccdc80, Tbc1d2, Mpc1, Galnt7, Fbrs, Mrpl23, Helb, Pcp4l1, Hadhb, Hadha, Stx7, Sgta, Gstm2, Lsm4, Slc31a1, Fkbp15, Chid1, Rabgef1, Uvrag, Exosc4, Pigm,
Atp6v1g1, Csf2, Papolg, Csf2ra, Tiparp, Fubp3, Sfr1, Rnf44, Zfp628, Cenpw, Fosb, Rlf, Urod, Hectd3, Slc9d1, Dcun1d2, Tubd1, Rps6kb1, Bfsp2, Ccdc28b, Actr1b, Dzip3, Cip2a, Tmem165, Sesn1,
Evi2a, Evi2, Map1lc3b, Anapc16, Cetn3, Nacc2, Cdkn1b, Polrmt, Swi5, Golga2, Tmem198, Chpf, B3gat3, Ppm1l, Zfp691, C9orf72, Fadd, Ficd, Gapvd1, Atxn7l1, Cul2, Ccar2, Arl6ip5, Lactb, Gm14326,
Entpd4b, Entpd4, Tom1l2, Drc3, Pls1, Ppwd1, Cenpk, Scd1, Slc12a6, Ca11, Sec16a, Elane, Zfp658, Fnta, Zfp868, Prkd2, Sowahc, Septin10, Sall4, Atp6ap2, Sec22a, Snx25, Prpf38a, Orc1, Rfng,
Gps1, Selenof, Ppp1r12a, Hs2st1, Hectd4, Nfat5, Nlrp3, Grb2, Mapk1, Cxcl2, Hexb, Mycbp2, Kptn, Tcerg1, Elapor1, Cfap276, Alkbh5, Zfp932, Mad2l2, Wtap, Nadk2, Mybpc1, Erich1, Hspa8, Hcar2,
Ttc7, Zswim4, Pusl1, Acap3, Foxd4, Pla2g6, Rapgef1, Osbp, Ddx55, Phf5a, Aco2, Elac1, Akap9, Shpk, Ctns, Tbc1d14, Pclaf, Gsn, Pierce2, Ccpg1, Dusp6, 2310033P09Rik, Ilkap, Trim55, Ckap2l,
Arfgap2, Cnga3, Ergic3, 6430550D23Rik, Erdr1x, Tma7, Dhcr7, Ccdc51, AW146154, Marchf2, Plcl2, Tbc1d17, Akt1s1, Dcaf12, Slc46a3, Sectm1b, Mcmbp, Mrpl45, Chfr, Smurf2, Xpo1, S100a13, S100a1, Actn2, Chmp1b,
Trappc11, Rwdd4a, Ap2m1, Ankhd1, Hagh, Fahd1, Ociad1, Smc3, Zfp433, Gm32687, Vamp3, Gon4l, Guk1, Csnk1d, Pdk1, Gabarapl1, Sertad3, Ddost, Vmn2r4, Cbx8, Faf2, Usp48, Cyp4f18, Tbkbp1, Lrrc10,
Cep57l1, Hsf1, Card9, Bop1, Gapt, Acbd4, Crk, Hacd4, Xrcc5, Ms4a7, Txnip, Trrap, Rsrc1, Slf2, Top2b, Gyg1, 9130401M01Rik, Cox19, Exoc5, Ap5m1, Mrs2, Selplg, Tada1, Lrig2, Sp4,
Slc2a6, Prkd3, Ubp1, Nrdc, Triap1, Gatc, Cyb5b, Mbnl2, Spag9, Isca1, Glcci1, Kcnn3, F2rl3, Zfp386, Saraf, Ecsit, Cetn4, Bbs12, Ufm1, Smpd1, Mrpl17, Btg1, Slc25a24, Pacrgl, Pkn1,
Dop1b, Tirap, Zfp759, Lrr1, Exoc7, B3galt5, Limk1, Prpf8, Clcn3, Psma6, Lin54, Ptgr2, Slc9a9, Zc3h6, Rbsn, Ppp1r3b, Capza1, Zfp788, Slc22a5, Hapstr1, Ankrd54, Fndc3b, Jmjd1c, Hp1bp3, Got2,
Cnot6l, Zfp40, Efnb3, Mrps14, Arpc5l, Zc4h2, Rsu1, Nr4a2, Zfp51, Supt6, Sdf2, Gm5148, Rrp12, Chst12, Rrm1, Kbtbd8, Gm3604, Man1a, Impdh1, Spmip11, Ttc14, Clec12a, Rab28, Cad, Rbm18
